beta-CCM
Homo sapiens, DSigDB

Evidence: PubChem bioassay activity

Targets (3):
- CYP1A2 (cytochrome P450 family 1 subfamily A member 2)
- CYP2C19 (cytochrome P450 family 2 subfamily C member 19): Potency 3.9811 uM
- CYP3A4 (cytochrome P450 family 3 subfamily A member 4): Potency 15.8489 uM
